# Tongue Neoplasms

Organism: Homo sapiens
Source: Enrichr library DisGeNET
Set type: genes associated with a disease
Resource: https://www.disgenet.org

Genes (29):
AQP3, BRCA1, CRYAB, DDC, DNAJB7, ERBB2, FOSL2, HIF1A, HRAS, HSPB1, IGFBP7, IL13, KEAP1, KLRC1, KRT14, LSS, MIR222, MMP10, NOTCH1, PARP1, PAX5, PDCD1, PRL, PTGS2, SOD2,
TERC, TP53, TYMS, VHL
